# tRNA-intron lyase activity

Organism: Aspergillus nidulans FGSC A4
Source: Gene Ontology annotations
Aspect: molecular function
Evidence codes: IBA biological aspect of ancestor; IEA electronic annotation

Catalysis of the reaction: pretRNA = a 3'-half-tRNA molecule with a 5'-OH end + a 5'-half-tRNA molecule with a 2',3'-cyclic phosphate end + an intron with a 2',3'-cyclic phosphate and a 5'-hydroxyl terminus.

Genes annotated directly (2):
- ANIA_00190 (tRNA splicing endonuclease subunit SEN34): contributes to, IBA | enables, IEA
- ANIA_08255 (uncharacterized protein): enables, IBA; IEA

Identifier: GO:0000213
Synonyms: tRNA-intron endonuclease activity; tRNA-intron endoribonuclease activity
Parent terms: is a RNA endonuclease activity; is a tRNA-specific ribonuclease activity; is a phosphorus-oxygen lyase activity
